dynein complex binding
Drosophila melanogaster, Gene Ontology annotations

Binding to a dynein complex, a protein complex that contains two or three dynein heavy chains and several light chains, and has microtubule motor activity.

Identifier: GO:0070840
Parent terms: is a protein-containing complex binding
Aspect: molecular function
Evidence codes: IBA biological aspect of ancestor; IDA direct assay; IEA electronic annotation; IPI physical interaction; ISS sequence or structural similarity; TAS traceable author statement

Genes annotated directly (6):
- Lis-1 (Lissencephaly-1): enables, IPI with Dhc64C PMID:16107559; IEA; ISS PMID:10737922
- swa (swallow): enables, TAS PMID:12446149
- DCTN1-p150 (Dynactin 1, p150 subunit): enables, IPI with Dhc64C PMID:16107559; IDA PMID:21931160
- DCTN6-p27 (Dynactin 6, p27 subunit): enables, IBA
- dtr (defective transmitter release): enables, ISS; IBA
- BicD (Bicaudal D): enables, IEA; IBA
